GO term: secondary metabolite biosynthetic process
Species: Dictyostelium discoideum
Database: Gene Ontology annotations
Description: The chemical reactions and pathways resulting in the formation of secondary metabolites, the compounds that are not necessarily required for growth and maintenance of cells, and are often unique to a taxon.
Identifier: GO:0044550
Synonyms: secondary metabolite biosynthesis
Parent terms: is a biosynthetic process; is a secondary metabolic process
Child terms with annotated genes: siderophore biosynthetic process (3); polyketide biosynthetic process (2)
Aspect: biological process
Evidence codes: IBA biological aspect of ancestor; IEA electronic annotation

Genes annotated directly (4):
- DDB_G0286363 (hypothetical protein): involved in, IBA
- DDB_G0287713 (hypothetical protein): involved in, IBA
- DDB_G0291071 (hypothetical protein): involved in, IBA
- stlB (beta-ketoacyl synthase family protein): involved in, IEA

Further genes annotated to more specific terms (4):
- DDB_G0287389 (hypothetical protein)
- DDB_G0286821 (hypothetical protein)
- stlA (beta-ketoacyl synthase family protein)
- DDB_G0294004 (hypothetical protein)
